positive regulation of phagocytosis, engulfment (GO:0060100)
Mus musculus, miEAA, GO Annotations indirect mature

microRNAs (19):
mmu-miR-27a-3p mmu-miR-466q mmu-miR-541-5p mmu-miR-329-3p mmu-miR-127-3p mmu-miR-146a-5p mmu-miR-201-5p mmu-miR-29a-3p mmu-miR-24-3p mmu-miR-124-3p mmu-miR-466l-5p mmu-miR-466i-5p mmu-miR-190a-5p mmu-miR-466d-5p mmu-miR-362-3p mmu-miR-27b-3p mmu-miR-466k mmu-miR-34a-5p mmu-miR-17-5p
